# abnormal molar root morphology

Organism: Mus musculus
Source: Mouse Genome Informatics, Mammalian Phenotype annotations of single-gene genotypes

any structural anomaly of the part of a molar tooth that is implanted in the gum

Genes whose perturbation gives this phenotype (9):
- Ibsp (integrin binding sialoprotein): Ibsp<tm1Jeau>/Ibsp<tm1Jeau> PMID:23183644
- Wnt10a (WNT family member 10A): Wnt10a<tm1.1Smr>/Wnt10a<tm1.1Smr> PMID:28589954
- Edar (ectodysplasin-A receptor): Edar<Dl-slk>/Edar<+> PMID:270322; Edar<Dl-slk>/Edar<Dl-slk> PMID:270322
- Slc39a13 (solute carrier family 39 (metal ion transporter), member 13): Slc39a13<tm1Thir>/Slc39a13<tm1Thir> PMID:18985159
- Ostm1 (osteopetrosis associated transmembrane protein 1): Ostm1<gl>/Ostm1<gl>
- Postn (periostin, osteoblast specific factor): Postn<tm1Sjc>/Postn<tm1Sjc> PMID:16314533
- Pou1f1 (POU domain, class 1, transcription factor 1): Pou1f1<dw>/Pou1f1<dw> PMID:16577229
- Notum (notum palmitoleoyl-protein carboxylesterase): Notum<Gt(OST172035)Lex>/Notum<Gt(OST172035)Lex> PMID:26926082
- Eda (ectodysplasin-A): Eda<Ta>/Y PMID:5893447

Further genes annotated to more specific terms (2):
- Ccdc154 (coiled-coil domain containing 154)
- Nfic (nuclear factor I/C)

Identifier: MP:0030494
Synonyms: abnormal molar tooth root morphology
Parent terms: is a abnormal molar morphology; is a abnormal tooth root morphology
Child terms with annotated genes: absent molar root (2)
